Set: 2-amino-8-(4-(2-hydroxyethoxy)cyclohexyl)-6-(6-methoxypyridin-3-yl)-4-methylpyrido(2,3-d)pyrimidin-7(8H)-one
Species: Homo sapiens
Database: Harmonizome dataset CTD Gene-Chemical Interactions
Link: http://ctdbase.org/detail.go?type=chem&acc=C570662
Set type: chemical
Association: gene-chemical associations by manual literature curation
Measurement: association by literature curation

Genes (9):
HIF1A, CDKN1B, PARP1, STAT3, CASP9, PTEN, VEGFA, CASP3, CCND1
